# DCP2

Organism: Homo sapiens
Source: miEAA, miRTarBase mature

microRNAs (60):
hsa-miR-466, hsa-miR-218-5p, hsa-miR-579-3p, hsa-miR-302d-5p, hsa-miR-4668-3p, hsa-miR-4513, hsa-miR-320a-3p, hsa-miR-664b-3p, hsa-miR-6857-3p, hsa-miR-153-5p, hsa-miR-4679, hsa-miR-3164, hsa-miR-23a-3p, hsa-miR-4769-3p, hsa-miR-23c, hsa-miR-603, hsa-miR-6820-3p, hsa-miR-6790-3p, hsa-miR-1286, hsa-miR-6730-3p, hsa-miR-888-5p, hsa-miR-3136-5p, hsa-miR-512-5p, hsa-miR-640, hsa-miR-148b-3p,
hsa-miR-452-3p, hsa-miR-130a-5p, hsa-miR-1236-5p, hsa-miR-6855-3p, hsa-miR-335-5p, hsa-miR-134-5p, hsa-miR-371a-5p, hsa-miR-4672, hsa-miR-95-5p, hsa-miR-4722-5p, hsa-miR-92a-3p, hsa-miR-4501, hsa-miR-4439, hsa-miR-362-3p, hsa-miR-302b-5p, hsa-miR-128-3p, hsa-miR-19b-3p, hsa-miR-3941, hsa-miR-5696, hsa-miR-378a-5p, hsa-miR-888-3p, hsa-miR-4765, hsa-miR-330-3p, hsa-miR-944, hsa-miR-6817-5p,
hsa-miR-873-5p, hsa-miR-3613-3p, hsa-miR-329-3p, hsa-miR-4282, hsa-miR-24-3p, hsa-miR-3118, hsa-miR-4727-5p, hsa-miR-6821-3p, hsa-miR-19a-3p, hsa-miR-23b-3p
